regulation of acrosome reaction
Rattus norvegicus, Gene Ontology annotations

Any process that modulates the frequency, rate or extent of the acrosome reaction.

Identifier: GO:0060046
Parent terms: is a regulation of reproductive process
Regulates: regulates acrosome reaction
Child terms with annotated genes: negative regulation of acrosome reaction (1); positive regulation of acrosome reaction (11)
Aspect: biological process
Evidence codes: ISO sequence orthology

Genes annotated directly (4):
- B4galt1 (beta-1,4-galactosyltransferase 1): acts upstream of or within, ISO
- Spink1 (serine peptidase inhibitor, Kazal type 1): acts upstream of or within, ISO
- Hvcn1 (hydrogen voltage-gated channel 1): involved in, ISO
- Pkdrej (polycystin family receptor for egg jelly): acts upstream of or within, ISO

Shown not to apply (2):
- Serpina10 (serpin family A member 10): involved in, ISO
- Zp2 (zona pellucida glycoprotein 2): involved in, ISO

Further genes annotated to more specific terms (12):
Cacna1h, Ccdc87, Fam170b, Glra1, Iqcf1, Pla2g10, Plb1, Plcb1, Prss37, Spink13, Zp3, Zp4
